oxidoreductase activity, acting on the CH-NH group of donors, NAD or NADP as acceptor
Pseudomonas aeruginosa PAO1, Gene Ontology annotations

Catalysis of an oxidation-reduction (redox) reaction in which a CH-NH group acts as a hydrogen or electron donor and reduces NAD or NADP.

Identifier: GO:0016646
Parent terms: is a oxidoreductase activity, acting on the CH-NH group of donors
Child terms with annotated genes: dihydrofolate reductase activity (2); methylenetetrahydrofolate dehydrogenase (NADP+) activity (1); methylenetetrahydrofolate reductase [NAD(P)H] activity (1); pyrroline-5-carboxylate reductase activity (1); FMN reductase [NAD(P)H] activity (4); preQ1 synthase activity (1); flavin reductase (NADH) activity (1); delta1-piperideine-2-carboxylate reductase activity (1); pyrroline-2-carboxylate reductase activity (1); riboflavin reductase [NAD(P)H] activity (1); dihydromonapterin reductase activity (1)
Aspect: molecular function
Evidence codes: IBA biological aspect of ancestor; IEA electronic annotation

Genes annotated directly (3):
- hpaC (4-hydroxyphenylacetate 3-monooxygenase small subunit): enables, IEA
- PA0741 (hypothetical protein): enables, IBA
- PA1644 (hypothetical protein): enables, IEA

Further genes annotated to more specific terms (11):
- folA (dihydrofolate reductase)
- folD (bifunctional 5,10-methylene-tetrahydrofolate dehydrogenase/ 5,10-methylene-tetrahydrofolate cyclohydrolase)
- folM (short-chain dehydrogenase)
- metF (5,10-methylenetetrahydrofolate reductase)
- msuE (FMN reductase MsuE)
- PA1204 (NAD(P)H-dependent FMN reductase)
- PA1252 (bifunctional Delta(1)-pyrroline-2-carboxylate/Delta(1)-piperideine-2-carboxylate reductase)
- PA2280 (hypothetical protein)
- PA2806 (7-cyano-7-deazaguanine reductase)
- PA3446 (NAD(P)H-dependent FMN reductase)
- proC (pyrroline-5-carboxylate reductase)
